Gene set: Ionocytes
Species: Homo sapiens
Database: Enrichr library PanglaoDB Augmented 2021
Set type: marker genes of a cell type
Resource: https://panglaodb.se/

Genes (107):
ADH7 AGR2 AGR3 AK7 AKAP14 ANKRD66 APOBEC4 AQP5 ARFGEF3 ASCL3 ATP12A ATP1B1 BPIFA1 BPIFB1 C11orf97 C1orf87 CAPN13 CAPN9 CCDC40 CCDC60 CDS1 CFAP144 CFAP263 CFAP43 CFAP47
CFAP52 CFAP65 CFAP90 CFTR CGN CHST9 CIMIP1 CIMIP6 CLCNKB CLDN8 CXCL17 CYP2A13 CYP4X1 DNAH12 DNAH3 DNAH5 DNAH7 DNAH9 DNAI1 ELF3 EXPH5 EYA2 FAM216B FER1L6 FMO6P
FOXI1 FOXN4 FUT2 FUT3 GRHL2 HYDIN IL20RA KCNMA1 LRRIQ1 MAP3K19 MORN5 MROH9 MS4A8 MSMB MUC16 MUC4 MUC5AC MYH14 MYO5B MYO5C NEBL NME5 NWD1 PIGR PLEKHS1
PTPN3 RSPH1 SCGB1A1 SCGB2A1 SERPINB11 SHANK2 SHROOM3 SLC12A2 SLC34A2 SLC44A4 SLC5A8 SLC9A4 SLC9A7 SNTN SPAG17 STOML3 TACC2 TEKT1 TEX26 TFCP2L1 TMCO5A TMEM125 TMPRSS2 TMPRSS4 TSPAN1
VTCN1 VWA2 VWA3B WFDC2 WFDC6 ZBBX ZBTB7C
